Wnt signalosome assembly
Sus scrofa, Gene Ontology annotations

The aggregation, arrangement and bonding together of a set of components to form a Wnt signalosome.

Identifier: GO:1904887
Synonyms: LRP5/6 signalosome assembly; LRP5/6 signalosome formation; Wnt signalosome complex assembly; Wnt signalosome complex formation; Wnt signalosome formation; Wnt-LRP5/6 signalosome assembly
Parent terms: is a protein-containing complex assembly
Aspect: biological process
Evidence codes: IEA electronic annotation

Genes annotated directly (1):
- LRRK2 (leucine rich repeat kinase 2): involved in, IEA
